Transcription factor: SP110 (SP110 nuclear body protein)
Species: Homo sapiens
Database: ChEA3 tissue library, all tissues
Content: genes co-expressed with the factor in samples of this tissue

Co-expressed genes (300):
FYB1 MX2 DOCK8 PTPRC WIPF1 SP100 ZBP1 HCLS1 TRIM22 DDX60L RIPOR2 HLA-E BTN3A1 CDC42SE1 IRF1 ARHGAP25 CD53 PARP9 APBB1IP PARP14 PIK3CD EVI2B TRANK1 JAK3 GBP2
OAS2 LCP1 JAML NLRC5 B2M LYN TAP1 CCDC88B SELL CYTH4 GVINP1 IRF9 IKZF1 AKNA RASSF5 XAF1 IFI44L GPSM3 ALOX5 TRAF3IP3 ARHGAP30 LCP2 SMAP2 SELPLG TMEM154
DTX3L OAS1 SSH2 PTPN6 ARHGAP9 TLR8 SAMD9 LAPTM5 MX1 DEF6 WAS STK4 THEMIS2 CORO1A APOL6 MEFV DOCK2 AOAH LSP1 RNF149 CD37 ARHGAP27 CASP4 RNF213 TMEM71
NCF2 AC009950.1 DPEP2 NCF1B TRIM38 FMNL1 SP140 EPSTI1 TLR1 APOBEC3A RAC2 IL10RA ISG20 ARHGDIB IL17RA HLA-B P2RY13 MYO1F ADGRE5 CTSS ARHGAP45 PSTPIP1 TLR6 GMFG IL16
CLEC7A FFAR2 TAGAP MNDA FGD2 NCF1 FPR2 CARD8 CSF2RB HCK IFI16 CYTH1 TBC1D10C PSMB9 BTN3A3 ITGAL LILRB3 VNN2 ANKRD44 LITAF ITGAX HLA-A SASH3 GIMAP4 ACAP1
TNFRSF10C ADGRE2 ICAM3 SHFL MOB3A PTAFR FGD3 NOD2 MYD88 GBP5 CD48 NCF1C SIRPB1 SMCHD1 FPR1 IFITM2 TCIRG1 CTB-133G6.1 HRH2 IFI44 LILRA6 SORL1 CASP1 IFIT3 SLC12A6
RCSD1 IRF2 NCKAP1L VSIR SIGLEC5 TNFSF10 TLR2 PIK3R5 LILRB2 FGR PSD4 GMIP MXD1 CXCR2 LILRA5 FGL2 RASGRP4 GLT1D1 NFAM1 IFI35 STAT6 NCF4 IRF7 FCGR3B ARRB2
PIK3AP1 AC013264.1 ATG16L2 CEACAM3 PLCB2 RESF1 SIRPB2 SAMHD1 CR1 RIN3 ADCY7 RUNX3 SNX20 LRRK2 ZNF394 LGALS9 ADAM8 SLFN12L CXCR1 APOBR LILRA2 TXNIP PARP8 TNFRSF1B RNF166
LILRA1 DENND2D AC018755.18 PCED1B SLFN5 LYST CPPED1 SHKBP1 PRKCH GIMAP1 SIGLEC14 IGSF6 PARVG SIGLEC10 CFLAR MPEG1 IFIH1 TNFSF13B DOCK10 RASGRP2 STAT1 AQP9 OAS3 PLXNC1 NIBAN1
RASSF2 MYO1G KIAA0040 PARP12 IL6R IL7R RHOH VAV1 CDC42SE2 GCA SFMBT2 CFP GPR65 CD3E TRIM21 PTK2B HLA-C TRIM25 SLAMF6 PSME1 TNFAIP8 STX11 RASAL3 IL2RG DENND3
CLEC4E STK17B ABTB1 NAMPT FCGR2C LILRB1 APOL3 NADK GBP4 SIPA1 GIMAP8 C16orf54 GIMAP6 NMI PPP1R18 RASSF3 TREML2 PILRA CELF2 FCGR3A STK10 SP140L PROK2 RHOG LIMD2
LRRC25 STARD5 CYTIP DENND1C TMC8 ZDHHC18 PHF11 INPP5D CCDC69 STAT2 SCML4 UBA7 ZNFX1 SLC12A9 AKAP13 SAMD9L SECTM1 P2RY10 USP15 MAP4K1 SIGLEC9 GIMAP5 ERAP2 IFIT2 IFNAR2
